# Tularemia

Organism: Homo sapiens
Source: DisGeNET, all sources
Class: Disease or Syndrome

Score below 0.1, mostly text-mined (9):
- IL2 (interleukin 2)
- GPR162 (G protein-coupled receptor 162)
- ALOX5 (arachidonate 5-lipoxygenase)
- DECR1 (2,4-dienoyl-CoA reductase 1)
- IL11 (interleukin 11)
- IL18 (interleukin 18)
- TLR2 (toll like receptor 2)
- MSRB2 (methionine sulfoxide reductase B2)
- LINC01139 (long independently transcribed non-coding RNA 1139)

UMLS: C0041351
